Structure: CA9
Species: Caenorhabditis elegans
Database: WormBase anatomy annotations
Description: Male specific cells in ventral cord, neuron-like but lack synapses.
Identifier: WBbt:0006854
Parent terms: is a CA neuron

Genes expressed here (4):
- gpa-15 (Guanine nucleotide-binding protein alpha-15 subunit): uncertain, WBPaper00003465
- unc-17 (Vesicular acetylcholine transporter unc-17): WBPaper00049020
- cho-1 (High-affinity choline transporter 1): WBPaper00049020
- lin-29 (C2H2-type domain-containing protein;Zinc finger transcription factor lin-29): WBPaper00003403
